Organism: Homo sapiens
Source: Enrichr library GO Biological Process 2026
Set type: genes annotated to a Gene Ontology biological process
Resource: http://www.geneontology.org/

Genes (45):
- AURKB (aurora kinase B)
- AURKC (aurora kinase C)
- CDC14A (cell division cycle 14A)
- CDC14B (cell division cycle 14B)
- CDC14C (cell division cycle 14C)
- CDC25B (cell division cycle 25B)
- CDC42 (cell division cycle 42)
- CDC6 (cell division cycle 6)
- CENPV (centromere protein V)
- CIT (citron rho-interacting serine/threonine kinase)
- CSPP1 (centrosome and spindle pole associated protein 1)
- CUL3 (cullin 3)
- CXCR5 (C-X-C motif chemokine receptor 5)
- DRD2 (dopamine receptor D2)
- DRD3 (dopamine receptor D3)
- ECT2 (epithelial cell transforming 2)
- FGF1 (fibroblast growth factor 1)
- FGFR2 (fibroblast growth factor receptor 2)
- GIPC1 (GIPC PDZ domain containing family member 1)
- HDGF (heparin binding growth factor)
- HTR2B (5-hydroxytryptamine receptor 2B)
- KIF14 (kinesin family member 14)
- KIF20B (kinesin family member 20B)
- KIF23 (kinesin family member 23)
- MAP10 (microtubule associated protein 10)
- MRGPRX2 (MAS related GPR family member X2)
- NKX3-1 (NK3 homeobox 1)
- OPN1LW (opsin 1, long wave sensitive)
- OPN1MW (opsin 1, medium wave sensitive)
- OR1A2 (olfactory receptor family 1 subfamily A member 2)
- OR2A4 (olfactory receptor family 2 subfamily A member 4)
- PKN2 (protein kinase N2)
- PKP4 (plakophilin 4)
- PRKCE (protein kinase C epsilon)
- RACGAP1 (Rac GTPase activating protein 1)
- RHOA (ras homolog family member A)
- RXFP3 (relaxin family peptide receptor 3)
- SHH (sonic hedgehog signaling molecule)
- SIRT2 (sirtuin 2)
- SPAST (spastin)
- SSTR5 (somatostatin receptor 5)
- SVIL (supervillin)
- TAL1 (TAL bHLH transcription factor 1, erythroid differentiation factor)
- TAS1R2 (taste 1 receptor member 2)
- TAS2R13 (taste 2 receptor member 13)

Set: Positive Regulation of Cell Division (GO:0051781)
